Organism: Homo sapiens
Source: ChEA3 tissue library, ovary
Content: genes co-expressed with the factor in samples of this tissue

Co-expressed genes (300):
NOP53, RPL18, RPLP1, PRMT1, RPSAP15, NME2, RPSA2, SLX9, SNRPA, HMBS, PHB1, RPLP0, LAMTOR1, MRPS2, NHP2, RPS2, RPL13A, RPL24P2, SUPT4H1, NME1, RPS2P55, RPL8, EXOSC4, BCL2L12, RPS9,
RPS23, RPL28, OVCA2, RUVBL2, CHLSN, C19orf73, ATP5MC2, SNAPC2, RAB1B, RPSAP19, COX8A, G6PC3, TUFM, RPL12, AP2S1, ATP5F1E, MRPL11, RPS24P8, FDX2, RRS1, PIP4P1, BORCS6, DCTPP1, RPS17, UBE2S,
PSMA7, BTF3, CCT7, AC012314.1, AC012314.2, AC012314.3, AC012314.4, AC012314.5, AC012314.6, RPL36A, YIF1A, RP11-266L9.4, SRSF9, PAFAH1B3, LYPLA2, RPL7A, RPL13AP25, NDUFS3, UBA52, GRWD1, MRPL4, RPL27, RPSAP5, PSMC3, EIF3G,
SF3B4, RPSAP8, RPSAP4, DBNDD1, EMD, URM1, EMC8, TMEM256, GRB2, BAX, MRPL12, SMARCD2, POLR1D, SRM, IMPDH2, CLPSL2, PPDPF, MAD2L2, TPD52L2, JAGN1, NMB, NT5C, SPATA2L, TRAPPC1, MLF2,
MRPL9, RPS2P7, RP11-983G14.3, YKT6, AKT1S1, MRPS24, TBCA, GADD45GIP1, KPTN, NICOL1, ATP5MC1, FAU, NSUN5, NDUFAB1, BOD1, ZNF787, MANEAL, MRPL38, HSPBP1, PRMT5, COX7C, NFKBIL1, MMS19, RPL13, NME4,
MED19, C11orf98, PTPA, SNRPE, SPATA24, RPSAP17, EIF3F, RPL29, AIMP2, CHTF8, UBTD1, RPL7AP66, WDR18, MSRB2, YDJC, SPOUT1, RPS19BP1, RPS13, AURKAIP1, RPS15AP1, IMP3, WDR5, DOLPP1, CTDNEP1, ITPA,
NOB1, METTL1, STRA13, DDX56, CTC-550B14.1, RPSAP39, TRAPPC6A, RP11-849F2.10, ARL2, NPM3, RPL12P8, RPS15P5, RPS8P10, RPS21, DNTTIP1, RPSAP12, RP11-67P15.1, COX5A, EEF1D, MTFP1, RP11-646D13.1, MRPL16, TMEM203, CHCHD4, TRIM28,
SSNA1, RMI2, AC009245.3, RPSAP29, TIMM10, RPL35P1, CLPP, C8orf82, SNRNP25, RPSAP66, TOMM7, CUEDC2, CD2BP2, GMPR2, FARSA, PSMD4, MYPOP, CTNNBIP1, MRPS7, SP6, WDR77, ADISSP, AC000089.3, TMEM109, MPV17L2,
SAE1, TMEM147, UBL7, HAUS4, CDK4, NME1-NME2, RBFA, NOC4L, RPSAP14, PAGR1, PFDN4, PRR7, ZNRF1, RPL4P2, MRPL37, RPL37A, CTD-2576F9.1, SNRPB, ACOT7, SHMT2, RPL10, GSK3A, ALYREF, MPDU1, PSMB4,
SDSL, BAD, CDT1, PYM1, B4GALT2, SNRPF, EIF4A1P4, AHCY, RPL4, CTD-2086L14.1, RPLP2, NAP1L1P3, MRPS12, EMC6, CNIH2, MACROD1, HSPB1P2, OXA1L, RP11-621K7.1, RPS15, PSMB7, EEF1G, RPL7AP6, C8orf58, TMEM52,
GAPDH, SF3B5, BRF2, HAUS7, KRT18P28, RP11-324J13.1, PPM1G, NSA2, ZNF768, MRPL41, RAC3, RPSA, CH507-9B2.3, UBE2SP2, PPIAP29, MPG, ARPC1A, CDC37, CHMP1A, PDCD2L, SLC25A1, COPS9, RP11-630I5.1, H2AX, ALKBH2,
MRPS27, KRT18P25, VPS72, RUVBL1, ECSIT, TMEM177, RP11-36C20.1, MRTO4, RPL23A, SLC2A4RG, TOMM40, RPL30, RAE1, FAM131C, CNFN, SLC25A5, RPL7AP30, RP11-64K12.1, PGP, AC073900.4, RABAC1, GINS2, RPSAP10, POLE4, ZMYND19

Transcription factor: ZNF581 (zinc finger protein 581)
